GO term: negative regulation of chaperone-mediated autophagy
Species: Macaca mulatta
Database: Gene Ontology annotations
Description: Any process that stops, prevents or reduces the frequency, rate or extent of chaperone-mediated autophagy.
Identifier: GO:1904715
Synonyms: down regulation of chaperone-mediated autophagy; down-regulation of chaperone-mediated autophagy; downregulation of chaperone-mediated autophagy
Parent terms: is a negative regulation of autophagy; is a negative regulation of protein catabolic process; is a regulation of chaperone-mediated autophagy
Regulates: negatively regulates chaperone-mediated autophagy
Aspect: biological process
Evidence codes: IEA electronic annotation

Genes annotated directly (3):
- CTSA (cathepsin A): involved in, IEA
- SNRNP70 (small nuclear ribonucleoprotein U1 subunit 70): involved in, IEA
- SNCA (synuclein alpha): involved in, IEA
